# neuroprotection

Organism: Homo sapiens
Source: Harmonizome dataset GeneRIF Biological Term Annotations
Set type: biological term
Association: gene-biological term associations from literature-supported statements describing functions of genes
Measurement: association by literature curation

Genes (71):
ABCG2, ADM, ADNP, ADORA3, AIP, APEX1, APP, AR, ATM, BAG1, BAG3, BCL2, BCL2L1, BCL2L2, BDNF, CASP3, CFH, CFLAR, CHRNA7, CNTF, CYGB, EPO, ESR1, ESR2, FKBP4,
GDNF, GRIN2B, GSTP1, HDAC6, HDAC9, HGF, HMOX1, HSF1, IGF1, IKBKB, IL1RN, IL6R, JUN, KCNK2, LGALS1, MAPK1, MAPK3, MIR126, NBN, NFKB1, NGFR, NOS1, NPY, PDGFB, PIK3CG,
PPARA, PPIA, PPP1CA, PPP1R17, PRKN, PRNP, PTN, REST, RORA, SELENOM, SERPINF1, SIRT1, SIRT2, SLC1A2, SLC25A14, SNCA, SPP1, TIMP1, TLE5, UCP2, VPS41
